regulation of translation involved in cellular response to UV
Rattus norvegicus, Gene Ontology annotations

Any regulation of translation that is involved in cellular response to UV.

Identifier: GO:1904803
Synonyms: regulation of protein anabolism involved in cellular response to UV; regulation of protein biosynthesis involved in cellular response to UV; regulation of protein formation involved in cellular response to UV; regulation of protein synthesis involved in cellular response to UV; regulation of translation involved in cellular response to ultraviolet light stimulus; regulation of translation involved in cellular response to ultraviolet radiation stimulus
Parent terms: is a regulation of translation; part of cellular response to UV
Aspect: biological process
Evidence codes: ISO sequence orthology

Genes annotated directly (1):
- Rpl26 (ribosomal protein L26): involved in, ISO
